Organism: Mus musculus
Source: Gene Ontology annotations
Aspect: biological process
Evidence codes: IBA biological aspect of ancestor; IDA direct assay; IEA electronic annotation; IMP mutant phenotype; ISO sequence orthology

Genes annotated directly (8):
- Hesx1 (homeobox gene expressed in ES cells): acts upstream of or within, IMP PMID:31761678
- Ctf1 (cardiotrophin 1): involved in, ISO
- Il6st (interleukin 6 signal transducer): involved in, IEA; ISO
- Lif: involved in, IDA PMID:8921810; IDA PMID:9545305; IBA; IEA; 1 more
- Lifr (LIF receptor alpha): involved in, IEA; ISO
- Stat3 (signal transducer and activator of transcription 3): involved in, ISO
- Jak1 (Janus kinase 1): involved in, ISO
- Jak2 (Janus kinase 2): involved in, IEA; ISO

GO term: leukemia inhibitory factor signaling pathway
The series of molecular signals initiated by the binding of a leukemia inhibitory factor to its receptor on the surface of a target cell, and ending with the regulation of a downstream cellular process, e.g. transcription.
Identifier: GO:0048861
Synonyms: leukemia inhibitory factor signalling pathway
Parent terms: is a enzyme-linked receptor protein signaling pathway
